PMC7981264-NIHMS1666748-supplement-1666748 Supp Data11.xlsx-Terms With Genes Dn Grade Glio-Symbol
Homo sapiens, Enrichr library Rummagene signatures

Study: PMC7981264
Set type: gene sets mined from supplementary tables of open-access papers
Resource: https://rummagene.com/

Labelled down (440):
GNA12, CYB5R1, WDR44, VIM, GAMT, GPD2, PKM, BBS9, RAB5C, TOLLIP, ATG3, ATP5ME, ALDH9A1, ME1, VPS11, NDUFB3, UROS, GPRC5B, STOM, CSRP1, RHOQ, CD59, SYK, NT5E, RRAS,
EPS15, PTPN11, INPP4A, AKR1B1, NCKAP1L, DLG1, CYLD, PIK3R1, DCAKD, UTRN, GUCY1B1, ERBIN, ATP1A2, HGS, PRKD1, DOCK1, AHCYL1, MAP1B, APBB1IP, TALDO1, ASAP1, MYO1C, FABP5, PNPO, EXOC2,
AKR1A1, PYGL, HCK, SPTBN1, SPTAN1, SORBS1, FHIT, ADH5, CASK, GNG12, AP2M1, HAAO, MAOA, SMAD1, IFIT1, RAB21, DBNL, OPLAH, STXBP3, CAMK1, PARP4, RGS10, GSTZ1, CAB39L, YWHAE,
ALDH1L1, FABP5P3, CD151, ATP1A1, PRKCG, CTNNA3, CHL1, TBC1D1, DMD, EIF5B, TAOK3, REPS2, TNIK, SMAD2, RPS6KA5, NCAM1, CTSD, PTPRC, OTUD7B, TBXAS1, AKAP12, ARL8B, CAST, ENTPD1, PLCD1,
GPR17, TKFC, PIP4K2A, ABI1, ALDH1A3, MDH1, EPB41L2, ANXA2P2, ACADVL, ALOX5, RHOC, ICAM1, GYG1, MAP4K4, CD44, GATM, MAPRE2, STAM2, NLRX1, PLCH1, STAT5A, VPS41, RALBP1, GSTM3, S100A10,
RHOG, GBP1, SSH3, IRF9, GGT5, EXOC7, ITPR1, MGLL, ITGB2, CAMK2G, CBR1, IMPA1, JUP, CAPN2, PLEC, RRAGB, SULT1A4, NT5C, PLCG2, RAB13, PIK3C3, ABI2, MYLK, EPHX1, ABAT,
AMT, HRAS, HEBP1, JAK1, PLCD3, MRAS, FHL1, STK38L, PTPRA, TLN2, ASAH1, EHD1, SORBS2, BBS1, HNMT, GNAI1, DSTN, PRDX6, SMAD3, GAPDH, LIMS1, CAPNS1, MAP4, BSCL2, RAB8B,
RB1CC1, ANXA6, EHD2, PIK3CA, SULT1A1, CRK, PFKM, ALDOC, GPD1, PLCB2, GNAS, ACADS, ESD, GNA13, CAVIN3, INPPL1, GSN, MAPK8, BAG3, CTNNB1, EPB41L5, APPL1, PHKB, CCDC6, PLAAT3,
VCAN, GNB1, LTA4H, GSTP1, EPB41L1, BST1, INF2, MTA1, AKR1C3, BBS4, ITGAX, MECP2, VPS33A, GNAI3, UGP2, ROCK1, EHD3, AKR7A2, DPYSL2, NQO2, CYB5R2, PIK3CB, PON2, PDE6D, RRAS2,
PHKA1, PEBP1, PRKCD, RAB8A, COPS7A, NCKAP1, FKBP8, RAP1A, PIP4K2B, CD9, HDAC6, CC2D1A, TIAM1, FYN, RASA3, KDSR, GNAQ, MPP1, RHOA, MYO6, TMOD1, AKR1C2, SH3GLB1, GNAI2, EPHX2,
PML, GNB3, RAB5A, RAB23, CYB5R3, GPX1, ARHGEF6, RAB4A, PRKRA, ALDH4A1, RALB, MVP, RAB5B, MTR, SLC1A3, COMT, DCN, VAV1, ANXA4, WWC1, MAOB, TSC2, BBS7, SEL1L, SH3BP2,
PYCARD, CASP1, GDI1, EIPR1, IKBKB, PLPP3, PIP5K1A, CD81, GPT, ALAD, TNS1, CDC42, FCGR1A, STAT5B, GUCY1A2, MTAP, TYK2, GSTT1, GNB2, ANXA5, AKR1C1, DDR1, PCYT2, CTNNA2, DYNLT3,
LYN, IFIT1B, PSAT1, CYFIP2, PFKL, STAM, PYGM, PRKAG1, SERPINA5, ANK3, SULT1A2, ARPC1A, MAPK9, MT1X, IFIT3, PARVA, IVD, ASAP2, PRKAB2, AKR7A3, GFAP, MAPK3, CAPN1, GIPC1, AKR1C4,
PRKAA1, CTTN, SHMT1, AIF1, NUMB, CPT1A, SYNE1, ECHDC1, ITGAV, STK38, PGAM2, PALS1, PLCB3, ARHGAP5, HSPA2, ITGA7, PGM3, PGLS, ITPR2, PRDX1, FAH, PAK2, DAB2, TTC9, EXOC3,
ARF6, STK11, NDUFB4, SLC2A5, SNTA1, SULT1A3, RPS6KA1, PTPA, YES1, ENOPH1, EPB41L3, DDAH1, DOCK2, ATP1B2, NF1, CTNND2, GBP3, RAB27A, MT2A, CALCRL, GNA11, INPP5D, GSTO1, SERPINB1, ITGB8,
CYFIP1, GBP2, NME3, SIRT5, ASL, RPS6KA3, PTPRD, SERPINB6, RAC2, RAB27B, PTEN, SPARC, ITGA3, PRKCA, PIP5K1C, GSS, CAPN7, WDR1, EXOC5, CBR3, ATG7, PCBD1, FAS, CD38, EXOC6B,
MYD88, ITPR3, PPM1A, GLUL, SMAD5, AMOT, GJA1, SNAP23, SLC25A20, FCGR1BP, PURA, IFT43, LGALS3, LRP1, AKR7L, PHLDA3, ANXA2, PDLIM5, ILK, ACAN, AGPAT3, GSTM4, RAC1, TJP1, KRT8,
CDH10, MAPK1, ACSL6, EHBP1, CYP27A1, SERPINB9, PRKCB, IQSEC1, PLD2, PAFAH1B1, VPS16, ACY1, DAG1, VPS39, ELMO1
